BHLHE40 (basic helix-loop-helix family member e40) (part 3 of 6)
Homo sapiens, GTRD 20.06

Method: at least one ChIP-seq meta-cluster of the factor in the promoter, -1000 to +100 bp from the transcription start site

Bound genes, continued:
ENSG00000249679, ENSG00000249738, ENSG00000249740, ENSG00000249741, ENSG00000249898, ENSG00000249967, ENSG00000250049, ENSG00000250061, ENSG00000250114, ENSG00000250129, ENSG00000250159, ENSG00000250222, ENSG00000250264, ENSG00000250293, ENSG00000250330, ENSG00000250349, ENSG00000250362, ENSG00000250432, ENSG00000250519, ENSG00000250600, ENSG00000250622, ENSG00000250634, ENSG00000250644, ENSG00000250654, ENSG00000250662,
ENSG00000250666, ENSG00000250692, ENSG00000250711, ENSG00000250727, ENSG00000250762, ENSG00000250770, ENSG00000250815, ENSG00000250825, ENSG00000250850, ENSG00000250860, ENSG00000250886, ENSG00000250900, ENSG00000250910, ENSG00000251003, ENSG00000251015, ENSG00000251026, ENSG00000251112, ENSG00000251131, ENSG00000251151, ENSG00000251161, ENSG00000251196, ENSG00000251204, ENSG00000251273, ENSG00000251284, ENSG00000251298,
ENSG00000251301, ENSG00000251396, ENSG00000251405, ENSG00000251435, ENSG00000251445, ENSG00000251461, ENSG00000251535, ENSG00000251537, ENSG00000251604, ENSG00000251668, ENSG00000251802, ENSG00000251999, ENSG00000252211, ENSG00000252804, ENSG00000252839, ENSG00000253100, ENSG00000253105, ENSG00000253111, ENSG00000253120, ENSG00000253133, ENSG00000253135, ENSG00000253172, ENSG00000253182, ENSG00000253227, ENSG00000253234,
ENSG00000253257, ENSG00000253269, ENSG00000253288, ENSG00000253320, ENSG00000253330, ENSG00000253364, ENSG00000253390, ENSG00000253395, ENSG00000253415, ENSG00000253483, ENSG00000253535, ENSG00000253541, ENSG00000253549, ENSG00000253552, ENSG00000253553, ENSG00000253582, ENSG00000253603, ENSG00000253618, ENSG00000253633, ENSG00000253669, ENSG00000253683, ENSG00000253695, ENSG00000253697, ENSG00000253701, ENSG00000253755,
ENSG00000253798, ENSG00000253823, ENSG00000253852, ENSG00000253917, ENSG00000253981, ENSG00000254010, ENSG00000254013, ENSG00000254027, ENSG00000254240, ENSG00000254314, ENSG00000254320, ENSG00000254332, ENSG00000254333, ENSG00000254348, ENSG00000254450, ENSG00000254481, ENSG00000254483, ENSG00000254496, ENSG00000254552, ENSG00000254554, ENSG00000254610, ENSG00000254635, ENSG00000254638, ENSG00000254678, ENSG00000254692,
ENSG00000254699, ENSG00000254727, ENSG00000254732, ENSG00000254733, ENSG00000254762, ENSG00000254779, ENSG00000254791, ENSG00000254829, ENSG00000254842, ENSG00000254853, ENSG00000254854, ENSG00000254929, ENSG00000254979, ENSG00000255045, ENSG00000255050, ENSG00000255073, ENSG00000255085, ENSG00000255093, ENSG00000255104, ENSG00000255121, ENSG00000255136, ENSG00000255139, ENSG00000255144, ENSG00000255169, ENSG00000255198,
ENSG00000255234, ENSG00000255236, ENSG00000255254, ENSG00000255292, ENSG00000255299, ENSG00000255326, ENSG00000255327, ENSG00000255330, ENSG00000255339, ENSG00000255439, ENSG00000255443, ENSG00000255465, ENSG00000255469, ENSG00000255507, ENSG00000255508, ENSG00000255513, ENSG00000255517, ENSG00000255518, ENSG00000255535, ENSG00000255568, ENSG00000255581, ENSG00000255606, ENSG00000255663, ENSG00000255776, ENSG00000255835,
ENSG00000255838, ENSG00000255872, ENSG00000255909, ENSG00000255916, ENSG00000255921, ENSG00000255966, ENSG00000255968, ENSG00000255973, ENSG00000255992, ENSG00000256028, ENSG00000256030, ENSG00000256073, ENSG00000256083, ENSG00000256128, ENSG00000256155, ENSG00000256164, ENSG00000256167, ENSG00000256196, ENSG00000256206, ENSG00000256276, ENSG00000256292, ENSG00000256377, ENSG00000256385, ENSG00000256407, ENSG00000256500,
ENSG00000256514, ENSG00000256540, ENSG00000256552, ENSG00000256591, ENSG00000256594, ENSG00000256632, ENSG00000256663, ENSG00000256672, ENSG00000256704, ENSG00000256721, ENSG00000256725, ENSG00000256742, ENSG00000256779, ENSG00000256804, ENSG00000256825, ENSG00000256837, ENSG00000256861, ENSG00000256925, ENSG00000256948, ENSG00000256950, ENSG00000256966, ENSG00000257052, ENSG00000257065, ENSG00000257129, ENSG00000257135,
ENSG00000257137, ENSG00000257199, ENSG00000257221, ENSG00000257254, ENSG00000257303, ENSG00000257327, ENSG00000257341, ENSG00000257345, ENSG00000257360, ENSG00000257389, ENSG00000257433, ENSG00000257489, ENSG00000257622, ENSG00000257649, ENSG00000257681, ENSG00000257683, ENSG00000257800, ENSG00000257808, ENSG00000257818, ENSG00000257839, ENSG00000257878, ENSG00000257953, ENSG00000258017, ENSG00000258048, ENSG00000258072,
ENSG00000258077, ENSG00000258082, ENSG00000258101, ENSG00000258125, ENSG00000258128, ENSG00000258186, ENSG00000258230, ENSG00000258253, ENSG00000258256, ENSG00000258311, ENSG00000258325, ENSG00000258376, ENSG00000258457, ENSG00000258461, ENSG00000258463, ENSG00000258465, ENSG00000258469, ENSG00000258503, ENSG00000258504, ENSG00000258507, ENSG00000258511, ENSG00000258531, ENSG00000258539, ENSG00000258568, ENSG00000258592,
ENSG00000258620, ENSG00000258623, ENSG00000258633, ENSG00000258636, ENSG00000258653, ENSG00000258655, ENSG00000258658, ENSG00000258665, ENSG00000258674, ENSG00000258677, ENSG00000258704, ENSG00000258728, ENSG00000258777, ENSG00000258790, ENSG00000258793, ENSG00000258881, ENSG00000258924, ENSG00000258957, ENSG00000258982, ENSG00000258989, ENSG00000259003, ENSG00000259023, ENSG00000259059, ENSG00000259066, ENSG00000259080,
ENSG00000259088, ENSG00000259098, ENSG00000259132, ENSG00000259161, ENSG00000259164, ENSG00000259171, ENSG00000259205, ENSG00000259246, ENSG00000259251, ENSG00000259269, ENSG00000259275, ENSG00000259300, ENSG00000259341, ENSG00000259347, ENSG00000259348, ENSG00000259349, ENSG00000259405, ENSG00000259424, ENSG00000259425, ENSG00000259466, ENSG00000259467, ENSG00000259475, ENSG00000259522, ENSG00000259532, ENSG00000259577,
ENSG00000259585, ENSG00000259591, ENSG00000259595, ENSG00000259609, ENSG00000259641, ENSG00000259669, ENSG00000259670, ENSG00000259687, ENSG00000259700, ENSG00000259709, ENSG00000259712, ENSG00000259717, ENSG00000259755, ENSG00000259784, ENSG00000259786, ENSG00000259788, ENSG00000259799, ENSG00000259826, ENSG00000259827, ENSG00000259843, ENSG00000259863, ENSG00000259867, ENSG00000259934, ENSG00000259943, ENSG00000259953,
ENSG00000259990, ENSG00000260000, ENSG00000260007, ENSG00000260018, ENSG00000260031, ENSG00000260036, ENSG00000260057, ENSG00000260101, ENSG00000260156, ENSG00000260165, ENSG00000260170, ENSG00000260213, ENSG00000260219, ENSG00000260233, ENSG00000260281, ENSG00000260282, ENSG00000260285, ENSG00000260308, ENSG00000260342, ENSG00000260347, ENSG00000260352, ENSG00000260404, ENSG00000260411, ENSG00000260413, ENSG00000260430,
ENSG00000260443, ENSG00000260450, ENSG00000260455, ENSG00000260475, ENSG00000260493, ENSG00000260498, ENSG00000260519, ENSG00000260526, ENSG00000260537, ENSG00000260565, ENSG00000260572, ENSG00000260584, ENSG00000260608, ENSG00000260622, ENSG00000260624, ENSG00000260641, ENSG00000260657, ENSG00000260669, ENSG00000260702, ENSG00000260714, ENSG00000260729, ENSG00000260735, ENSG00000260742, ENSG00000260774, ENSG00000260806,
ENSG00000260828, ENSG00000260846, ENSG00000260861, ENSG00000260889, ENSG00000260892, ENSG00000260900, ENSG00000260927, ENSG00000260990, ENSG00000261029, ENSG00000261045, ENSG00000261067, ENSG00000261071, ENSG00000261147, ENSG00000261197, ENSG00000261202, ENSG00000261227, ENSG00000261232, ENSG00000261233, ENSG00000261259, ENSG00000261263, ENSG00000261416, ENSG00000261420, ENSG00000261423, ENSG00000261427, ENSG00000261431,
ENSG00000261458, ENSG00000261459, ENSG00000261461, ENSG00000261471, ENSG00000261485, ENSG00000261514, ENSG00000261553, ENSG00000261559, ENSG00000261606, ENSG00000261635, ENSG00000261647, ENSG00000261717, ENSG00000261719, ENSG00000261727, ENSG00000261800, ENSG00000261810, ENSG00000261832, ENSG00000261884, ENSG00000261886, ENSG00000262001, ENSG00000262097, ENSG00000262099, ENSG00000262222, ENSG00000262304, ENSG00000262420,
ENSG00000262481, ENSG00000262587, ENSG00000262633, ENSG00000262651, ENSG00000262660, ENSG00000262703, ENSG00000262810, ENSG00000262879, ENSG00000263013, ENSG00000263020, ENSG00000263063, ENSG00000263154, ENSG00000263179, ENSG00000263212, ENSG00000263293, ENSG00000263307, ENSG00000263312, ENSG00000263366, ENSG00000263370, ENSG00000263627, ENSG00000263682, ENSG00000263709, ENSG00000263798, ENSG00000263809, ENSG00000263873,
ENSG00000263884, ENSG00000263917, ENSG00000264031, ENSG00000264057, ENSG00000264070, ENSG00000264116, ENSG00000264148, ENSG00000264187, ENSG00000264296, ENSG00000264300, ENSG00000264538, ENSG00000264589, ENSG00000264668, ENSG00000264772, ENSG00000264845, ENSG00000264920, ENSG00000265008, ENSG00000265015, ENSG00000265028, ENSG00000265060, ENSG00000265257, ENSG00000265352, ENSG00000265574, ENSG00000265690, ENSG00000265794,
ENSG00000265888, ENSG00000265897, ENSG00000265982, ENSG00000266050, ENSG00000266149, ENSG00000266202, ENSG00000266302, ENSG00000266304, ENSG00000266373, ENSG00000266473, ENSG00000266718, ENSG00000266824, ENSG00000266865, ENSG00000266929, ENSG00000266932, ENSG00000266959, ENSG00000266969, ENSG00000267001, ENSG00000267022, ENSG00000267036, ENSG00000267063, ENSG00000267110, ENSG00000267121, ENSG00000267140, ENSG00000267144,
ENSG00000267145, ENSG00000267174, ENSG00000267179, ENSG00000267199, ENSG00000267227, ENSG00000267228, ENSG00000267239, ENSG00000267268, ENSG00000267278, ENSG00000267280, ENSG00000267282, ENSG00000267287, ENSG00000267299, ENSG00000267314, ENSG00000267322, ENSG00000267334, ENSG00000267335, ENSG00000267352, ENSG00000267360, ENSG00000267375, ENSG00000267395, ENSG00000267402, ENSG00000267422, ENSG00000267441, ENSG00000267446,
ENSG00000267475, ENSG00000267477, ENSG00000267484, ENSG00000267518, ENSG00000267519, ENSG00000267552, ENSG00000267570, ENSG00000267591, ENSG00000267597, ENSG00000267598, ENSG00000267609, ENSG00000267618, ENSG00000267630, ENSG00000267658, ENSG00000267676, ENSG00000267681, ENSG00000267699, ENSG00000267737, ENSG00000267740, ENSG00000267751, ENSG00000267764, ENSG00000267778, ENSG00000267827, ENSG00000267852, ENSG00000267858,
ENSG00000267905, ENSG00000267986, ENSG00000268049, ENSG00000268061, ENSG00000268107, ENSG00000268133, ENSG00000268148, ENSG00000268149, ENSG00000268173, ENSG00000268230, ENSG00000268510, ENSG00000268575, ENSG00000268643, ENSG00000268660, ENSG00000268750, ENSG00000268784, ENSG00000268790, ENSG00000268804, ENSG00000268849, ENSG00000268858, ENSG00000268869, ENSG00000268889, ENSG00000269014, ENSG00000269032, ENSG00000269038,
ENSG00000269054, ENSG00000269139, ENSG00000269181, ENSG00000269243, ENSG00000269303, ENSG00000269403, ENSG00000269458, ENSG00000269473, ENSG00000269476, ENSG00000269547, ENSG00000269721, ENSG00000269737, ENSG00000269755, ENSG00000269800, ENSG00000269859, ENSG00000269921, ENSG00000269961, ENSG00000270024, ENSG00000270069, ENSG00000270110, ENSG00000270136, ENSG00000270228, ENSG00000270269, ENSG00000270299, ENSG00000270344,
ENSG00000270385, ENSG00000270419, ENSG00000270504, ENSG00000270532, ENSG00000270562, ENSG00000270604, ENSG00000270610, ENSG00000270620, ENSG00000270680, ENSG00000270705, ENSG00000270753, ENSG00000270761, ENSG00000270889, ENSG00000270892, ENSG00000270902, ENSG00000270917, ENSG00000270969, ENSG00000270975, ENSG00000270982, ENSG00000270987, ENSG00000271022, ENSG00000271040, ENSG00000271049, ENSG00000271086, ENSG00000271099,
ENSG00000271119, ENSG00000271150, ENSG00000271192, ENSG00000271200, ENSG00000271253, ENSG00000271335, ENSG00000271361, ENSG00000271365, ENSG00000271380, ENSG00000271404, ENSG00000271414, ENSG00000271443, ENSG00000271573, ENSG00000271576, ENSG00000271616, ENSG00000271680, ENSG00000271711, ENSG00000271741, ENSG00000271855, ENSG00000271857, ENSG00000271888, ENSG00000271918, ENSG00000271938, ENSG00000271949, ENSG00000271980,
ENSG00000271991, ENSG00000272057, ENSG00000272068, ENSG00000272086, ENSG00000272135, ENSG00000272146, ENSG00000272162, ENSG00000272172, ENSG00000272192, ENSG00000272205, ENSG00000272259, ENSG00000272269, ENSG00000272273, ENSG00000272277, ENSG00000272438, ENSG00000272446, ENSG00000272459, ENSG00000272502, ENSG00000272525, ENSG00000272556, ENSG00000272562, ENSG00000272617, ENSG00000272645, ENSG00000272657, ENSG00000272662,
ENSG00000272663, ENSG00000272677, ENSG00000272679, ENSG00000272692, ENSG00000272710, ENSG00000272721, ENSG00000272734, ENSG00000272752, ENSG00000272762, ENSG00000272772, ENSG00000272822, ENSG00000272853, ENSG00000272888, ENSG00000272894, ENSG00000272916, ENSG00000272917, ENSG00000272931, ENSG00000272933, ENSG00000272967, ENSG00000272969, ENSG00000272980, ENSG00000272994, ENSG00000273004, ENSG00000273015, ENSG00000273025,
ENSG00000273047, ENSG00000273049, ENSG00000273084, ENSG00000273137, ENSG00000273154, ENSG00000273155, ENSG00000273179, ENSG00000273184, ENSG00000273189, ENSG00000273217, ENSG00000273249, ENSG00000273269, ENSG00000273270, ENSG00000273272, ENSG00000273299, ENSG00000273331, ENSG00000273340, ENSG00000273341, ENSG00000273345, ENSG00000273432, ENSG00000273512, ENSG00000273537, ENSG00000273571, ENSG00000273596, ENSG00000273628,
ENSG00000273654, ENSG00000273674, ENSG00000273734, ENSG00000274086, ENSG00000274167, ENSG00000274245, ENSG00000274259, ENSG00000274322, ENSG00000274381, ENSG00000274430, ENSG00000274605, ENSG00000274647, ENSG00000274760, ENSG00000274798, ENSG00000274855, ENSG00000274874, ENSG00000274884, ENSG00000274915, ENSG00000274922, ENSG00000275033, ENSG00000275121, ENSG00000275198, ENSG00000275294, ENSG00000275372, ENSG00000275406,
ENSG00000275468, ENSG00000275515, ENSG00000275559, ENSG00000275613, ENSG00000275630, ENSG00000275645, ENSG00000275646, ENSG00000275674, ENSG00000275772, ENSG00000275908, ENSG00000275942, ENSG00000275944, ENSG00000275945, ENSG00000275981, ENSG00000276087, ENSG00000276089, ENSG00000276100, ENSG00000276116, ENSG00000276141, ENSG00000276210, ENSG00000276397, ENSG00000276520, ENSG00000276528, ENSG00000276784, ENSG00000276805,
ENSG00000276892, ENSG00000276991, ENSG00000277072, ENSG00000277108, ENSG00000277112, ENSG00000277142, ENSG00000277171, ENSG00000277324, ENSG00000277397, ENSG00000277444, ENSG00000277460, ENSG00000277466, ENSG00000277496, ENSG00000277502, ENSG00000277511, ENSG00000277524, ENSG00000277583, ENSG00000277599, ENSG00000277602, ENSG00000277611, ENSG00000277718, ENSG00000277755, ENSG00000277830, ENSG00000277878, ENSG00000277941,
ENSG00000277981, ENSG00000278013, ENSG00000278041, ENSG00000278050, ENSG00000278144, ENSG00000278200, ENSG00000278404, ENSG00000278454, ENSG00000278638, ENSG00000278773, ENSG00000278778, ENSG00000278861, ENSG00000278863, ENSG00000278922, ENSG00000278962, ENSG00000278963, ENSG00000278966, ENSG00000278982, ENSG00000278993, ENSG00000278997, ENSG00000279022, ENSG00000279025, ENSG00000279035, ENSG00000279048, ENSG00000279069,
ENSG00000279074, ENSG00000279076, ENSG00000279096, ENSG00000279126, ENSG00000279140, ENSG00000279144, ENSG00000279157, ENSG00000279164, ENSG00000279176, ENSG00000279183, ENSG00000279204, ENSG00000279212, ENSG00000279221, ENSG00000279227, ENSG00000279243, ENSG00000279259, ENSG00000279283, ENSG00000279302, ENSG00000279304, ENSG00000279306, ENSG00000279320, ENSG00000279322, ENSG00000279329, ENSG00000279362, ENSG00000279368,
ENSG00000279369, ENSG00000279372, ENSG00000279397, ENSG00000279407, ENSG00000279422, ENSG00000279430, ENSG00000279446, ENSG00000279450, ENSG00000279455, ENSG00000279481, ENSG00000279504, ENSG00000279539, ENSG00000279584, ENSG00000279590, ENSG00000279591, ENSG00000279599, ENSG00000279601, ENSG00000279602, ENSG00000279605, ENSG00000279613, ENSG00000279641, ENSG00000279671, ENSG00000279673, ENSG00000279689, ENSG00000279691,
ENSG00000279692, ENSG00000279713, ENSG00000279730, ENSG00000279739, ENSG00000279742, ENSG00000279744, ENSG00000279748, ENSG00000279753, ENSG00000279775, ENSG00000279781, ENSG00000279785, ENSG00000279799, ENSG00000279803, ENSG00000279840, ENSG00000279865, ENSG00000279877, ENSG00000279879, ENSG00000279886, ENSG00000279901, ENSG00000279925, ENSG00000279988, ENSG00000280035, ENSG00000280046, ENSG00000280050, ENSG00000280053,
ENSG00000280060, ENSG00000280129, ENSG00000280138, ENSG00000280139, ENSG00000280143, ENSG00000280155, ENSG00000280161, ENSG00000280162, ENSG00000280166, ENSG00000280177, ENSG00000280178, ENSG00000280186, ENSG00000280194, ENSG00000280211, ENSG00000280229, ENSG00000280247, ENSG00000280248, ENSG00000280302, ENSG00000280303, ENSG00000280308, ENSG00000280326, ENSG00000280331, ENSG00000280333, ENSG00000280351, ENSG00000280355,
ENSG00000280360, ENSG00000280363, ENSG00000280365, ENSG00000280426, ENSG00000280440, ENSG00000280530, ENSG00000280571, ENSG00000280603, ENSG00000280607, ENSG00000280671, ENSG00000280717, ENSG00000280734, ENSG00000280852, ENSG00000280890, ENSG00000280987, ENSG00000281010, ENSG00000281126, ENSG00000281162, ENSG00000281311, ENSG00000281741, ENSG00000281808, ENSG00000281938, ENSG00000282024, ENSG00000282413, ENSG00000282527,
ENSG00000282682, ENSG00000282718, ENSG00000282827, ENSG00000282836, ENSG00000282840, ENSG00000282842, ENSG00000282870, ENSG00000282933, ENSG00000282995, ENSG00000282996, ENSG00000283010, ENSG00000283023, ENSG00000283065, ENSG00000283108, ENSG00000283123, ENSG00000283138, ENSG00000283141, ENSG00000283143, ENSG00000283155, ENSG00000283196, ENSG00000283208, ENSG00000283224, ENSG00000283233, ENSG00000283234, ENSG00000283251,
ENSG00000283310, ENSG00000283321, ENSG00000283332, ENSG00000283352, ENSG00000283368, ENSG00000283411, ENSG00000283421, ENSG00000283430, ENSG00000283515, ENSG00000283563, ENSG00000283590, ENSG00000283619, ENSG00000283635, ENSG00000283663, ENTHD1, ENTPD1, ENTPD1-AS1, ENTPD3-AS1, ENTPD4, ENTPD5, ENTPD6, ENTPD7, ENTPD8, ENTR1, ENTREP1,
ENTREP3, ENY2, EOGT, EOLA1, EOLA1-DT, EOLA2, EOLA2-DT, EP300, EP400, EP400P1, EPAS1, EPB41L1, EPB41L2, EPB41L3, EPB41L4A-DT, EPB41L4B, EPB42, EPC1, EPC1-AS1, EPC2, EPCAM, EPCIP-AS1, EPDR1, EPG5, EPHA1,
EPHA10, EPHA2, EPHA3, EPHA4, EPHA8, EPHB1, EPHB2, EPHB3, EPHB4, EPHB6, EPHX1, EPHX2, EPIST, EPM2A, EPM2A-DT, EPM2AIP1, EPN1, EPN2-AS1, EPOR, EPRS1, EPS15-AS1, EPS15L1, EPS8, EPS8L1, EPS8L2,
EPSTI1, EPX, ERAP1, ERAP2, ERBB3, ERBIN, ERC1, ERC2, ERCC1, ERCC2, ERCC3, ERCC4, ERCC5, ERCC6, ERCC6L, ERCC6L2, ERCC6L2-AS1, ERCC8, EREG, ERF, ERFE, ERG, ERGIC1, ERGIC2, ERI1,
ERI2, ERI3, ERICH1, ERICH3, ERLEC1, ERLIN1, ERLIN2, ERLN, ERMAP, ERMARD, ERN1, ERO1A, ERO1B, ERP29, ERRFI1, ERVE-5, ERVFC1, ERVK3-1, ESAM, ESAM-AS1, ESCO1, ESD, ESF1, ESM1, ESPL1,
ESPN, ESPNL, ESR2, ESRP2, ESRRA, ESRRG, ESS2, ESYT1, ESYT2, ESYT3, ETF1, ETFA, ETFB, ETFBKMT, ETFRF1P1, ETHE1, ETNK1, ETNK1-DT, ETNK2, ETS1, ETS2, ETV1, ETV2, ETV3, ETV4,
ETV5, ETV6, ETV7, EVA1A, EVA1A-AS, EVA1C, EVC, EVC2, EVI5, EVI5L, EVL, EVPLL, EWSR1, EXD1, EXD2, EXD3, EXOC1, EXOC2, EXOC3, EXOC3L1, EXOC3L4, EXOC4, EXOC5, EXOC6, EXOC6B,
EXOC7, EXOC8, EXOG, EXOSC1, EXOSC10, EXOSC3, EXOSC5, EXOSC6, EXOSC7, EXOSC8, EXOSC9, EXT1, EXTL1, EXTL2, EXTL3, EXTL3-AS1, EYA3, EYA4, EYS, EZH1, EZH2, EZR, EZR-AS1, F11-AS1, F11R,
F12, F2RL2, F2RL3, F8, FA2H, FAABTP, FAAH, FAAP100, FAAP20, FAAP24, FABP3, FABP5, FABP5P3, FABP5P5, FABP9, FADD, FADS1, FADS2, FADS3, FADS6, FAF1, FAF2, FAH, FAHD1, FAHD2A,
FAIM2, FALEC, FAM107B, FAM110A, FAM111A, FAM111B, FAM114A2, FAM117A, FAM117B, FAM120A, FAM120AOS, FAM120B, FAM120C, FAM124A, FAM124B, FAM131A, FAM131B, FAM131B-AS2, FAM131C, FAM133B, FAM13A, FAM13C, FAM149B1, FAM156A, FAM162A,
FAM163B, FAM167A, FAM167A-AS1, FAM168B, FAM169BP, FAM171A2, FAM171B, FAM174A, FAM174A-DT, FAM174B, FAM174C, FAM178B, FAM180A, FAM184A, FAM184B, FAM185A, FAM187A, FAM193A, FAM193B, FAM199X, FAM20B, FAM20C, FAM216A, FAM217B, FAM219A,
FAM219B, FAM21EP, FAM221A, FAM222A, FAM222A-AS1, FAM222B, FAM227A, FAM227B, FAM228B, FAM229A, FAM229B, FAM234A, FAM234B, FAM240C, FAM241B, FAM24B, FAM3A, FAM3C, FAM43A, FAM47E, FAM47E-STBD1, FAM50A, FAM50B, FAM53A, FAM53B,
FAM76A, FAM76B, FAM78A, FAM78B, FAM81A, FAM86C1P, FAM86C2P, FAM86DP, FAM86EP, FAM86FP, FAM86GP, FAM86HP, FAM86KP, FAM86MP, FAM88B, FAM90A24, FAM91A1, FAM9B, FANCA, FANCB, FANCD2, FANCE, FANCI, FANK1, FANK1-AS1,
FAR1, FAR2, FARP1, FARP2, FARS2, FARS2-AS2, FARSA, FAS, FASN, FASTK, FASTKD1, FASTKD2, FASTKD3, FASTKD4, FASTKD5, FAT1, FAT3, FAU, FAUP4, FAXDC2, FBF1, FBH1, FBL, FBLIM1, FBLN2,
FBLN7, FBRS, FBRSL1, FBXL12, FBXL13, FBXL14, FBXL16, FBXL17, FBXL18, FBXL19, FBXL2, FBXL20, FBXL4, FBXL5, FBXL6, FBXL8, FBXL9P, FBXO10, FBXO11, FBXO15, FBXO16, FBXO17, FBXO2, FBXO21, FBXO22,
FBXO24, FBXO25, FBXO27, FBXO28, FBXO30, FBXO31, FBXO32, FBXO33, FBXO34, FBXO34-AS1, FBXO36, FBXO38, FBXO4, FBXO41, FBXO42, FBXO45, FBXO46, FBXO5, FBXO6, FBXO7, FBXO8, FBXW2, FBXW4, FBXW5, FBXW7,
FBXW8, FBXW9, FCGRT, FCHO1, FCHSD2, FCMR, FCRL4P1, FCRL6, FCRLB, FCSK, FDPS, FDPSP9, FDX2, FDXR, FECH, FEM1A, FEN1, FER, FER1L4, FER1L6-AS1, FERMT2, FERMT3, FERRY3, FES, FEZ2,
FGA, FGD2, FGD3, FGD4, FGD5-AS1, FGD6, FGF1, FGF11, FGF13, FGF13-AS1, FGF14-AS2, FGF14-IT1, FGF16, FGF18, FGF21, FGF5, FGF7, FGF8, FGF9, FGFBP2, FGFR1, FGFR1OP2, FGFR3, FGFR3P6, FGFR4,
FGFRL1, FGGY, FGR, FH, FHAD1, FHIP1A, FHIP1A-DT, FHIP1B, FHIP2B, FHIT, FHL1, FHL2, FHL3, FHOD1, FHOD3, FIBCD1, FIBP, FICD, FIGN, FIGNL1, FILIP1L, FIRRM, FIS1, FITM2, FIZ1,
FJX1, FKBP10, FKBP11, FKBP14, FKBP15, FKBP1A, FKBP1B, FKBP2, FKBP3, FKBP4, FKBP5, FKBP7, FKBP8, FKBP9, FKBPL, FKRP, FLACC1, FLCN, FLI1, FLII, FLJ13224, FLJ38576, FLNA, FLNB, FLNC,
FLOT1, FLOT2, FLRT2, FLRT2-AS1, FLT1, FLT3, FLT3LG, FLT4, FLVCR1, FLVCR1-DT, FLVCR2, FLYWCH1, FLYWCH2, FMC1, FMC1-LUC7L2, FMN1, FMNL1, FMNL2, FMNL3, FMO4, FMO5, FMR1, FMR1-AS1, FN1, FN3K,
FN3KRP, FNBP1, FNBP1L, FNBP4, FNDC1, FNDC10, FNDC3A, FNDC3B, FNDC4, FNDC5, FNIP1, FNIP2, FNTA, FNTB, FO704657.1, FOCAD, FOCAD-AS1, FOS, FOSB, FOSL1, FOSL2, FOSL2-AS1, FOXA1, FOXA3, FOXD1,
FOXD3, FOXD3-AS1, FOXE3, FOXF2, FOXH1, FOXJ2, FOXJ3, FOXK1, FOXK2, FOXL1, FOXL2, FOXL2NB, FOXM1, FOXN3, FOXN3-AS1, FOXO3, FOXO3B, FOXP1, FOXP2, FOXP4, FOXP4-AS1, FOXRED1, FOXRED2, FPGS, FPGT,
FPGT-TNNI3K, FPR1, FRA10AC1, FRAS1, FRAT1, FRAT2, FRG1, FRG1-DT, FRG1BP, FRG1CP, FRG1HP, FRMD4A, FRMD4B, FRMD5, FRMD6, FRMD8, FRMPD1, FRMPD2, FRS3, FRY, FRYL, FSAF1, FSCN1, FSD1L, FSD2,
FSIP1, FSIP2, FST, FSTL3, FSTL4, FTCD, FTCDNL1, FTH1, FTHL18P, FTL, FTO, FTSJ1, FUBP1, FUBP3, FUCA1, FUCA2, FUNDC2, FUS, FUT1, FUT4, FUT5, FUT7, FUT8, FUZ, FXN,
FXR1, FXR2, FXYD1, FXYD2, FXYD4, FXYD6, FXYD7, FYCO1, FYN, FYTTD1, FZD1, FZD3, FZD4-DT, FZD5, FZD6, FZD7, FZD8, FZD9, FZR1, G0S2, G2E3, G2E3-AS1, G3BP1, G3BP2, G6PC3,
G6PD, GAA, GAB2, GABARAP, GABARAPL1, GABBR1, GABBR2, GABPA, GABPB1, GABPB2, GABRA4, GABRA5, GABRB1, GABRB2, GABRB3, GABRG3, GAD1, GADD45A, GADD45B, GADD45G, GADD45GIP1, GAK, GALC, GALE, GALK2,
GALNS, GALNT1, GALNT10, GALNT11, GALNT12, GALNT13, GALNT14, GALNT15, GALNT16, GALNT18, GALNT2, GALNT5, GALNT6, GALNT7-DT, GALNT9, GALT, GAN, GANC, GAP43, GAPDH, GAPDHP57, GAR1, GAR1-DT, GAREM1, GAREM2,
GARIN1A, GARIN5A, GARNL3, GARS1, GART, GAS2, GAS2L3, GAS5, GAS7, GATA2, GATA3, GATA3-AS1, GATA4, GATA6, GATA6-AS1, GATAD2A, GATB, GATC, GATD1, GATD1-DT, GATM, GBA1, GBA1LP, GBA2, GBE1,
GBX1, GCA, GCAT, GCATP1, GCAWKR, GCC2, GCC2-AS1, GCDH, GCFC2, GCHFR, GCK, GCLC, GCLM, GCN1, GCNT1, GCOM1, GCSAM, GCSAML, GCSH, GCSIR, GDA, GDAP1, GDE1, GDF15, GDF2,
GDF5, GDF9, GDI1, GDI2, GDNF, GDPD1, GDPD4, GDPD5, GDPGP1, GEM, GEMIN4, GEMIN5, GEMIN6, GEMIN7, GEMIN8, GEN1, GET1, GET3, GET4, GFAP, GFER, GFI1, GFI1B, GFM1, GFM2,
GFOD1, GFOD2, GFPT1, GFPT2, GFUS, GGA1, GGA2, GGA3, GGACT, GGCT, GGCTP1, GGCX, GGH, GGNBP2, GGPS1, GGT1, GGT6, GGT7, GGTA1, GHDC, GHR, GID4, GID8, GIGYF1, GIGYF2,
GIHCG, GIMAP2, GINM1, GINS4, GIP, GIPC1, GIPC2, GIPR, GIRGL, GIT1, GIT2, GJA3, GJB3, GJC1, GK, GK3, GK5, GKAP1, GLA, GLB1, GLB1L, GLB1L2, GLCCI1, GLDC, GLDN,
GLE1, GLG1, GLI1, GLI3, GLI4, GLIPR1, GLIPR2, GLIS1, GLIS2, GLIS3, GLMP, GLOD4, GLP2R, GLRX, GLRX2, GLRX3, GLRX5, GLS2, GLT8D2, GLTC1, GLTP, GLUD1, GLUD1P2, GLUD1P3, GLYCTK,
GLYR1, GM2A, GMCL1, GMDS, GMDS-DT, GMEB1, GMEB2, GMFB, GMFG, GMIP, GMNC, GMNN, GMPPA, GMPPB, GMPR, GMPS, GMPSP1, GNA11, GNA12, GNA13, GNA15, GNA15-DT, GNAI1, GNAI2, GNAI3,
GNAL, GNAO1, GNAQ, GNAS, GNAZ, GNB1, GNB1-DT, GNB1L, GNB2, GNB4, GNB5, GNE, GNG10, GNG11, GNG12-AS1, GNG2, GNG3, GNG4, GNG5, GNG7, GNGT2, GNL1, GNL2, GNL3, GNL3L,
GNMT, GNPAT, GNPDA1, GNPNAT1, GNPTAB, GNPTG, GNRHR2, GNS, GOLGA1, GOLGA2, GOLGA2P5, GOLGA3, GOLGA4, GOLGA4-AS1, GOLGA5, GOLGA7, GOLGA8A, GOLGA8B, GOLGA8M, GOLGB1, GOLIM4, GOLM2, GOLPH3, GOLT1A, GON4L,
GON7, GOPC, GORASP1, GORASP2, GOSR2, GOT1, GOT1-DT, GOT2, GP1BB, GP6, GPAA1, GPALPP1, GPAM, GPANK1, GPAT3, GPAT4, GPATCH11, GPATCH2, GPATCH2L, GPATCH4, GPATCH8, GPBAR1, GPBP1, GPBP1L1, GPC1,
GPC2, GPC6, GPCPD1, GPD1L, GPD2, GPER1, GPHN, GPHRA, GPHRB, GPI, GPKOW, GPLD1, GPM6A, GPM6B, GPN1, GPN2, GPN3, GPNMB, GPR101, GPR107, GPR108, GPR132, GPR137, GPR137B, GPR137C,
GPR143, GPR146, GPR15, GPR155, GPR156, GPR157, GPR15LG, GPR160, GPR162, GPR171, GPR173, GPR176, GPR176-DT, GPR18, GPR180, GPR199P, GPR3, GPR35, GPR37, GPR37L1, GPR39, GPR55, GPRASP3, GPRC5A, GPRC5B,
GPRC5C, GPRC5D-AS1, GPRIN1, GPS1, GPS2, GPSM1, GPSM2, GPSM3, GPT2, GPX1, GPX4, GRAMD1A, GRAMD1B, GRAMD1C, GRAMD4, GRAP2, GRB10, GRB14, GRB7, GREB1, GREM2, GRHL1, GRHL3, GRHPR, GRIA2,
GRID1, GRIFIN, GRIK1-AS3, GRIK4, GRIN1, GRIN2A, GRIN2B, GRINA, GRIPAP1, GRK1, GRK2, GRK3, GRK3-AS1, GRK4, GRK5, GRK5-AS1, GRK6, GRM4, GRM5, GRM5P1, GRM6, GRM8, GRM8-AS1, GRN, GRPEL1
